Compound: IL-12
Species: Homo sapiens
Database: DGIdb

Targets (9):
- STAT4 (signal transducer and activator of transcription 4): NCI
- IL17A (interleukin 17A): NCI
- BIRC5 (baculoviral IAP repeat containing 5): NCI
- TYK2 (tyrosine kinase 2): NCI
- ERBB2 (erb-b2 receptor tyrosine kinase 2): NCI
- TGM2 (transglutaminase 2): NCI
- CDKN1B (cyclin dependent kinase inhibitor 1B): NCI
- BDNF (brain derived neurotrophic factor): NCI
- TP53 (tumor protein p53): NCI
